Organism: Homo sapiens
Source: DSigDB
Evidence: approved drug, PubChem bioassay activity

Targets (17):
- HTR2A (5-hydroxytryptamine receptor 2A): IC50 0.014 uM
- ADRA1D (adrenoceptor alpha 1D): IC50 1.513 uM
- CYP3A4 (cytochrome P450 family 3 subfamily A member 4): Potency 12.5893 uM
- ADRA2C (adrenoceptor alpha 2C): IC50 1.41 uM
- HTR1D (5-hydroxytryptamine receptor 1D)
- CYP2D6 (cytochrome P450 family 2 subfamily D member 6 (gene/pseudogene)): IC50 0.2 uM
- DRD2 (dopamine receptor D2): Ki 0.004 uM; IC50 0.111 uM
- ADRA2B (adrenoceptor alpha 2B): IC50 0.064 uM
- KCNH2 (potassium voltage-gated channel subfamily H member 2): IC50 0.12023 uM
- HTR1B (5-hydroxytryptamine receptor 1B)
- ADRA2A (adrenoceptor alpha 2A): IC50 0.264 uM
- DRD3 (dopamine receptor D3): Ki 0.004 uM; IC50 0.00539 uM
- HTR6 (5-hydroxytryptamine receptor 6): IC50 0.039 uM
- HTR1A (5-hydroxytryptamine receptor 1A): Ki 0.004 uM
- HTR2B (5-hydroxytryptamine receptor 2B): IC50 0.076 uM
- DRD1 (dopamine receptor D1): Potency 0.0184 uM; Potency 0.5623 uM; IC50 0.679 uM
- HTR2C (5-hydroxytryptamine receptor 2C): IC50 0.379 uM

Compound: pergolide
